# positive regulation of myoblast proliferation

Organism: Macaca mulatta
Source: Gene Ontology annotations
Aspect: biological process
Evidence codes: IEA electronic annotation

Any process that activates or increases the frequency, rate or extent of myoblast proliferation.

Genes annotated directly (3):
- SOX15 (SRY-box transcription factor 15): involved in, IEA
- MEGF10 (multiple EGF like domains 10): involved in, IEA
- PPARD (peroxisome proliferator activated receptor delta): involved in, IEA

Further genes annotated to more specific terms (3):
ATF2, GATA6, MEIS2

Identifier: GO:2000288
Parent terms: is a positive regulation of cell population proliferation; is a regulation of myoblast proliferation
Regulates: positively regulates myoblast proliferation
Child terms with annotated genes: positive regulation of cardiac muscle myoblast proliferation (3)
